microRNA set: NONHSAG025584
Species: Homo sapiens
Database: miEAA, NPInter mature

microRNAs (6):
hsa-miR-33a-3p, hsa-miR-93-3p, hsa-miR-520a-5p, hsa-miR-33b-3p, hsa-miR-302b-3p, hsa-miR-379-3p
